Carney Complex
Homo sapiens, DisGeNET, all sources

UMLS: C0406810
Class: Disease or Syndrome

Score 0.3 or more (1):
PRKAR1A

Score 0.1 to 0.3 (1):
- MEN1 (menin 1)

Score below 0.1, mostly text-mined (80):
GH1, NR1I3, ARR3, CASR, CNC2, CXADR, SPG7, TRIM13, CXADRP1, GNAS, POMC, SLC8A1, APRT, MFAP1, RCVRN, CDKN1B, CYP3A4, PRKAR1B, PRL, NR1I2, AIP, PDE11A, ADRA1A, ADRA2B, BRS3,
CAT, CAV1, CD247, CD19, CETN1, CTNNB1, CYP2B6, CYP19A1, EDNRA, MTOR, GNA11, GPR42, NR3C1, CXCL2, HTC2, IGF1, INHA, ITGA5, ITGAL, ITGAV, ITGB2, KCNJ2, KCNJ5, MAS1, MPO,
MSH2, PRKACB, PTEN, RET, SDHC, SMARCA4, SMARCB1, SST, SSTR4, STK11, UGT1A, SCLC1, ASMTL, HCAR3, USP8, LPAR2, CXCR6, DICER1, SGSM3, TRAC, GAL, SDF4, UGT1A1, ACKR3, PTBP2,
WDR26, ADO, CABLES1, AZIN2, GADL1
